# TPA-023

Organism: Homo sapiens
Source: DSigDB
Evidence: Therapeutic Target Database

Inhibitor (5):
- GABRA5 (gamma-aminobutyric acid type A receptor subunit alpha5)
- GABRA1 (gamma-aminobutyric acid type A receptor subunit alpha1)
- GABRA3 (gamma-aminobutyric acid type A receptor subunit alpha3)
- GABRA2 (gamma-aminobutyric acid type A receptor subunit alpha2)
- GABRG2 (gamma-aminobutyric acid type A receptor subunit gamma2)
